caffeine oxidase activity
Homo sapiens, Gene Ontology annotations

Catalysis of the reaction: caffeine + O2 + 2 H+ + 2 e- = 1,3,7-trimethyluric acid + H2O.

Identifier: GO:0034875
Parent terms: is a oxidoreductase activity, acting on CH or CH2 groups, quinone or similar compound as acceptor
Aspect: molecular function
Evidence codes: IDA direct assay

Genes annotated directly (4):
- CYP1A2 (cytochrome P450 family 1 subfamily A member 2): enables, IDA PMID:18619574
- CYP3A4 (cytochrome P450 family 3 subfamily A member 4): enables, IDA PMID:18619574
- CYP2C8 (cytochrome P450 family 2 subfamily C member 8): enables, IDA PMID:18619574
- CYP2C9 (cytochrome P450 family 2 subfamily C member 9): enables, IDA PMID:18619574
